Organism: Homo sapiens
Source: Orphanet rare diseases and associated genes

Associated genes (1):
- VCP (valosin containing protein): disease-causing germline mutation(s), PMID:22991237

Disease: Spastic paraplegia-Paget disease of bone syndrome
Spastic paraplegia-Paget disease of bone syndrome is an extremely rare, complex form of hereditary spastic paraplegia characterized by a slowly progressive spastic paraplegia (with increased muscle tone, decreased strength in the anterior tibial muscles and hyperreflexia in the lower extremities with Babinski sign) presenting in adulthood, associated with Paget disease of the bone. Cognitive decline, dementia and myopathic changes at muscle biopsy have not been reported.
Identifier: ORPHA:329475
Parent terms: is a Autosomal dominant complex spastic paraplegia
